microRNA set: RAB30
Species: Homo sapiens
Database: miEAA, miRTarBase mature

microRNAs (56):
hsa-miR-4668-5p, hsa-miR-412-5p, hsa-miR-6851-3p, hsa-miR-6718-5p, hsa-miR-155-5p, hsa-miR-218-5p, hsa-miR-186-3p, hsa-miR-548g-5p, hsa-miR-508-3p, hsa-miR-4460, hsa-miR-548aj-5p, hsa-miR-1468-3p, hsa-miR-29c-3p, hsa-miR-20a-5p, hsa-miR-3922-3p, hsa-miR-519d-3p, hsa-miR-3920, hsa-miR-3176, hsa-miR-6811-3p, hsa-miR-190b-5p, hsa-miR-122b-5p, hsa-miR-656-5p, hsa-miR-4255, hsa-miR-7845-5p, hsa-miR-548x-5p,
hsa-miR-203b-5p, hsa-miR-5008-5p, hsa-miR-4727-3p, hsa-miR-376a-2-5p, hsa-miR-219a-5p, hsa-miR-6735-3p, hsa-miR-5580-5p, hsa-miR-4445-5p, hsa-miR-142-3p, hsa-miR-98-5p, hsa-miR-106b-5p, hsa-miR-4782-3p, hsa-miR-1470, hsa-miR-3192-3p, hsa-miR-17-5p, hsa-miR-548aw, hsa-miR-212-5p, hsa-miR-548f-5p, hsa-miR-200a-3p, hsa-miR-20b-5p, hsa-miR-190a-5p, hsa-miR-1-3p, hsa-miR-4733-5p, hsa-miR-4667-3p, hsa-miR-26b-5p,
hsa-miR-4762-3p, hsa-miR-16-5p, hsa-miR-140-5p, hsa-miR-29a-5p, hsa-miR-6766-3p, hsa-miR-93-5p
